Gene list: Cdc42 protein signal transduction (GO:0032488)
Species: Drosophila melanogaster
Database: FlyEnrichr library GO Biological Process GeneRIF
Set type: genes linked to the term through PubMed papers that mention both

Genes (21):
RhoGEF3, dpp, Pak, fra, Ras85D, gbb, Cdc42, Rho1, egr, Rac2, tum, RhoGEF2, Wnt4, N, pbl, Rab5, 192347, trio, Abl, Ack, Rac1
